# HSD17B13

Organism: Homo sapiens
Source: miEAA, NPInter mature

microRNAs (13):
- hsa-miR-101-3p
- hsa-miR-1297
- hsa-miR-1321
- hsa-miR-142-3p
- hsa-miR-149-3p
- hsa-miR-198
- hsa-miR-26a-2-3p
- hsa-miR-26b-3p
- hsa-miR-30b-3p
- hsa-miR-3125
- hsa-miR-3165
- hsa-miR-499a-3p
- hsa-miR-765
